Therapeutic Target Database, successful target

Drugs by highest clinical status
Approved: Vinblastine (inhibitor)
Phase 2: DOLASTATIN-10 (inhibitor)
Investigative: 3-bromo-4,4',5-trimethoxy-(Z)-stilbene (inhibitor); 6-ile-ustiloxin (inhibitor); 3,4',5-trimethoxy-(Z)-stilbene (inhibitor); Ustiloxin D (inhibitor); Ustiloxin F (inhibitor); 3,4,4',5-tetramethoxy-(Z)-stilbene (inhibitor); 2,3'-diamino-3,4,4',5-tetramethoxy-(Z)-stillbene (inhibitor); USTILOXIN A (inhibitor); N-(4-(3-(pyridin-2-yl)acryloyl)phenyl)acetamide (inhibitor); 2'-amino-3,4,4',5-tetramethoxy-(Z)-stillbene (inhibitor); 2-amino-3,4',5-trimethoxy-(Z)-stillbene (inhibitor)

Function: It binds two moles of GTP, one at an exchangeable site on the beta chain and one at a non-exchangeable site on the alpha chain. Tubulin is the major constituent of microtubules.
Synonyms: Tubulin beta-2A chain; Tubulin beta class IIa; TUBB4B; BetaII-Tubulin; Beta(II)-Tubulin; Beta(II) isotype of Tubulin
Gene: TUBB2A
Target: Tubulin beta-2 chain (TUBB2)
